Gene list: Telomere C-strand (Lagging Strand) Synthesis
Species: Homo sapiens
Database: Harmonizome dataset Reactome Pathways 2024
Link: https://reactome.org/PathwayBrowser/#/R-HSA-174417
Set type: pathway
Association: protein-pathway associations from curated pathways
Measurement: association by literature curation

Genes (34):
- ACD (ACD shelterin complex subunit and telomerase recruitment factor)
- BLM (BLM RecQ like helicase)
- CHTF18 (chromosome transmission fidelity factor 18)
- CHTF8 (chromosome transmission fidelity factor 8)
- CTC1 (CST telomere replication complex component 1)
- DNA2 (DNA replication helicase/nuclease 2)
- DSCC1 (DNA replication and sister chromatid cohesion 1)
- FEN1 (flap structure-specific endonuclease 1)
- LIG1 (DNA ligase 1)
- PCNA (proliferating cell nuclear antigen)
- POLA1 (DNA polymerase alpha 1, catalytic subunit)
- POLA2 (DNA polymerase alpha 2, accessory subunit)
- POLD1 (DNA polymerase delta 1, catalytic subunit)
- POLD2 (DNA polymerase delta 2, accessory subunit)
- POLD3 (DNA polymerase delta 3, accessory subunit)
- POLD4 (DNA polymerase delta 4, accessory subunit)
- POT1 (protection of telomeres 1)
- PRIM1 (DNA primase subunit 1)
- PRIM2 (DNA primase subunit 2)
- RFC1 (replication factor C subunit 1)
- RFC2 (replication factor C subunit 2)
- RFC3 (replication factor C subunit 3)
- RFC4 (replication factor C subunit 4)
- RFC5 (replication factor C subunit 5)
- RPA1 (replication protein A1)
- RPA2 (replication protein A2)
- RPA3 (replication protein A3)
- STN1 (STN1 subunit of CST complex)
- TEN1 (TEN1 subunit of CST complex)
- TERF1 (telomeric repeat binding factor 1)
- TERF2 (telomeric repeat binding factor 2)
- TERF2IP (TERF2 interacting protein)
- TINF2 (TERF1 interacting nuclear factor 2)
- WRN (WRN RecQ like helicase)
